Organism: Canis lupus familiaris
Source: Gene Ontology annotations
Aspect: molecular function
Evidence codes: IBA biological aspect of ancestor; IEA electronic annotation

Genes annotated directly (3):
- P3H1 (prolyl 3-hydroxylase 1): enables, IEA; IBA
- P3H2 (prolyl 3-hydroxylase 2): enables, IEA; IBA
- P3H3 (prolyl 3-hydroxylase 3): enables, IEA; IBA

GO term: procollagen-proline 3-dioxygenase activity
Catalysis of the reaction: procollagen L-proline + 2-oxoglutarate + O2 = procollagen trans-3-hydroxy-L-proline + succinate + CO2.
Identifier: GO:0019797
Parent terms: is a procollagen-proline dioxygenase activity; is a peptidyl-proline 3-dioxygenase activity
